Phenotype: intermediate mesodermal cell differentiation
Species: Danio rerio
Database: ZFIN single-gene phenotypes, by affected structure or process
Description: The process in which a relatively unspecialized cell acquires specialized features of an intermediate mesoderm cell.
Identifier: GO:0048392
Synonyms: intermediate mesoderm cell differentiation
Parent terms: is a mesodermal cell differentiation; part of intermediate mesoderm formation
Aspect: biological process

Genes whose perturbation gives this phenotype (2):
- npas4l (neuronal PAS domain protein 4 like): (increased process quality) npas4l<bns423Tg/bns423Tg>; nkuasgfp1aTg ZDB-PUB-220901-7
- osr1 (odd-skipped related transcription factor 1): (disrupted) AB/TU + MO2-osr1 ZDB-PUB-080915-23
